Organism: Macaca mulatta
Source: Gene Ontology annotations
Aspect: biological process
Evidence codes: IEA electronic annotation

Genes annotated directly (1):
- THBS1 (thrombospondin 1): involved in, IEA

GO term: negative regulation of nitric oxide-cGMP mediated signal transduction
Any process that decreases the rate, frequency or extent of nitric oxide-cGMP mediated signal transduction.
Identifier: GO:0141151
Parent terms: is a regulation of nitric oxide-cGMP mediated signal transduction; is a negative regulation of intracellular signal transduction
Regulates: negatively regulates nitric oxide-cGMP-mediated signaling
